protein kinase inhibitor activity
Candida parapsilosis CDC317, Gene Ontology annotations

Binds to and stops, prevents or reduces the activity of a protein kinase.

Identifier: GO:0004860
Parent terms: is a kinase inhibitor activity; is a protein kinase regulator activity
Aspect: molecular function
Evidence codes: IEA electronic annotation

Genes annotated directly (1):
- CPAR2_500800 (uncharacterized protein): enables, IEA
